# negative regulation of integrin activation

Organism: Rattus norvegicus
Source: Gene Ontology annotations
Aspect: biological process
Evidence codes: ISO sequence orthology; ISS sequence or structural similarity

Any process that stops, prevents, or reduces the frequency, rate, or extent of integrin activation.

Genes annotated directly (3):
- Jam3 (junctional adhesion molecule 3): involved in, ISO
- Kif14 (kinesin family member 14): acts upstream of or within, ISO
- Ptger4 (prostaglandin E receptor 4): involved in, ISS; ISO

Identifier: GO:0033624
Synonyms: negative regulation of integrin complex activation
Parent terms: is a negative regulation of protein-containing complex assembly; is a regulation of integrin activation
Regulates: negatively regulates integrin activation
